Organism: Homo sapiens
Source: Enrichr library DisGeNET
Set type: genes associated with a disease
Resource: https://www.disgenet.org

Genes (9):
- ADH1B (alcohol dehydrogenase 1B (class I), beta polypeptide)
- AP2S1 (adaptor related protein complex 2 subunit sigma 1)
- CASR (calcium sensing receptor)
- CDKN1B (cyclin dependent kinase inhibitor 1B)
- GNA11 (G protein subunit alpha 11)
- HPT (hypoparathyroidism)
- PTH (parathyroid hormone)
- RET (ret proto-oncogene)
- RNASE1 (ribonuclease A family member 1, pancreatic)

Gene list: Hypocalciuric hypercalcemia, familial, type 1
